microRNA set: LUBAC complex (GO:0071797)
Species: Homo sapiens
Database: miEAA, GO Annotations indirect mature

microRNAs (16):
hsa-miR-335-5p, hsa-miR-124-3p, hsa-miR-92a-2-5p, hsa-miR-3659, hsa-miR-1245b-3p, hsa-miR-6790-5p, hsa-miR-514b-3p, hsa-miR-514a-3p, hsa-miR-6769b-5p, hsa-miR-4658, hsa-miR-6769a-5p, hsa-miR-574-5p, hsa-miR-654-5p, hsa-miR-34a-5p, hsa-miR-5683, hsa-miR-541-3p
